# HP_BORDERLINE_INTELLECTUAL_DISABILITY

Organism: Homo sapiens
Source: MSigDB 2026.2.Hs, Human Phenotype Ontology

Borderline intellectual disability. Borderline intellectual disability is defined as an intelligence quotient (IQ) in the range of 70-85. [https://orcid.org/0000-0002-0736-9199, PMID:20537050]

Members (31):
- AASS (aminoadipate-semialdehyde synthase)
- ALOX12B (arachidonate 12-lipoxygenase, 12R type)
- ALOXE3 (arachidonate epidermal lipoxygenase 3)
- CACHD1 (cache domain containing 1)
- CHD8 (chromodomain helicase DNA binding protein 8)
- CLDN11 (claudin 11)
- DHX9 (DExH-box helicase 9)
- ENTPD1 (ectonucleoside triphosphate diphosphohydrolase 1)
- GABRG2 (gamma-aminobutyric acid type A receptor subunit gamma2)
- GRIN2A (glutamate ionotropic receptor NMDA type subunit 2A)
- IFT172 (intraflagellar transport 172)
- KCNMA1 (potassium calcium-activated channel subfamily M alpha 1)
- MAGEL2 (MAGE family member L2)
- MAU2 (MAU2 sister chromatid cohesion factor)
- NDN (necdin, MAGE family member)
- NRAS (NRAS proto-oncogene, GTPase)
- NUDT2 (nudix hydrolase 2)
- OCA2 (OCA2 melanosomal transmembrane protein)
- PAN2 (poly(A) specific ribonuclease subunit PAN2)
- POLD1 (DNA polymerase delta 1, catalytic subunit)
- POMK (protein O-mannose kinase)
- RAB3A (RAB3A, member RAS oncogene family)
- SCN3A (sodium voltage-gated channel alpha subunit 3)
- SCN8A (sodium voltage-gated channel alpha subunit 8)
- SNRPN (small nuclear ribonucleoprotein polypeptide N)
- SRPK3 (SRSF protein kinase 3)
- SRPX2 (sushi repeat containing protein X-linked 2)
- TONSL (tonsoku like, DNA repair protein)
- TRAPPC11 (trafficking protein particle complex subunit 11)
- TRIO (trio Rho guanine nucleotide exchange factor)
- YY1AP1 (YY1 associated protein 1)

Exact source: HP:0006889
